GO term: phosphatidylinositol 3-kinase complex, class III, type I
Species: Xenopus tropicalis
Database: Gene Ontology annotations
Description: A class III phosphatidylinositol 3-kinase complex that is involved in autophagy. In budding yeast, this complex consists of Vps30p, Vps34p, Apg14p and Vps15p.
Identifier: GO:0034271
Synonyms: autophagy-specific phosphatidylinositol 3-kinase (PtdIns3K) complex
Parent terms: is a phosphatidylinositol 3-kinase complex, class III
Aspect: cellular component
Evidence codes: IBA biological aspect of ancestor

Genes annotated directly (3):
- pik3c3 (phosphatidylinositol 3-kinase catalytic subunit type 3): part of, IBA
- becn1 (beclin 1, autophagy related): part of, IBA
- pik3r4 (phosphoinositide-3-kinase regulatory subunit 4): part of, IBA
